GOBP_POSITIVE_REGULATION_OF_INTERLEUKIN_18_PRODUCTION
Homo sapiens, MSigDB 2026.2.Hs, GO biological process

positive regulation of interleukin-18 production

Exact source: GO:0032741

Members (8):
CASP1, DHX9, GBP5, GSDMD, NLRP9, TLR2, TLR9, TNF
